# GOUT VS. HYPERURICEMIA

Organism: Homo sapiens
Source: Enrichr library GWAS Catalog 2025
Set type: genes mapped to variants associated with a trait
Resource: https://www.ebi.ac.uk/gwas

Genes (9):
- SSUH2 (ssu-2 homolog)
- MALRD1 (MAM and LDL receptor class A domain containing 1)
- ALDH2 (aldehyde dehydrogenase 2 family member)
- CNTN5 (contactin 5)
- ZNF724 (zinc finger protein 724)
- SUCNR1 (succinate receptor 1)
- SLC2A9 (solute carrier family 2 member 9)
- FAM53A (family with sequence similarity 53 member A)
- ABCG2 (ATP binding cassette subfamily G member 2 (JR blood group))
